Organism: Mus musculus
Source: miEAA, NPInter mature

microRNAs (24):
mmu-miR-134-5p mmu-miR-149-5p mmu-miR-153-3p mmu-miR-183-5p mmu-miR-202-5p mmu-miR-217-5p mmu-miR-290a-5p mmu-miR-292a-5p mmu-miR-293-5p mmu-miR-29b-3p mmu-miR-29c-3p mmu-miR-3064-5p mmu-miR-3085-3p mmu-miR-346-5p mmu-miR-362-5p mmu-miR-384-3p mmu-miR-448-3p mmu-miR-491-5p mmu-miR-500-3p mmu-miR-544-5p mmu-miR-6386 mmu-miR-7003-5p mmu-miR-758-3p mmu-miR-876-5p

microRNA set: NONMMUG003815
